Adenosine receptors (ADORA)
Homo sapiens, HGNC gene groups

The adenosine receptors (or P1 receptors ) are a class of purinergic receptors, G protein-coupled receptors with adenosine as endogenous ligand.

Identifier: HGNC group 211
Parent terms: subgroup of Nucleotide like receptors

Members (4):
ADORA1, ADORA2A, ADORA2B, ADORA3
